Gene list: regulation of protein localization to cell surface (GO:2000008)
Species: Caenorhabditis elegans
Database: WormEnrichr library GO Biological Process GeneRIF
Set type: genes linked to the term through PubMed papers that mention both

Genes (16):
ric-8, ced-9, chdp-1, par-3, stam-1, unc-51, hgrs-1, dat-1, pkd-2, lin-12, ced-10, unc-14, lov-1, npp-19, gpa-16, unc-5
